Phenotype: cell morphology variant
Species: Caenorhabditis elegans
Database: WormBase phenotype annotations
Description: Any variation in the form or composition of the basic structural and functional unit of all organisms compared to control. Includes the plasma membrane and any external encapsulating structures such as the cell wall and cell envelope.
Identifier: WBPhenotype:0000533
Parent terms: is a morphology phenotype; is a cell phenotype
Child terms with annotated genes: cell degeneration (32); coelomocyte morphology variant (4); excretory cell morphology variant (45); accessory cell morphology variant (6); cell size decreased (2); cell component morphology variant (2147); cell component localization variant (362); cell type morphology variant (1814); cell position defective (247); cell cell contacts abnormal (43); cell position variability phenotype (5)
Further genes annotated only to more specific terms: 2732

Genes whose perturbation gives this phenotype (14):
- cul-4 (Cullin-4): (RNAi) WBPaper00005912
- egl-38 (Paired box protein 5 homolog): (allele) WBPaper00002924
- F55C7.2 (uncharacterized protein): (RNAi) WBPaper00045833
- F55C7.9 (ncRNA): (RNAi) WBPaper00045833
- gld-1 (Female germline-specific tumor suppressor gld-1): (RNAi) WBPaper00049105
- lin-11 (Protein lin-11): (allele) WBPaper00005357
- nfm-1 (FERM domain-containing protein): (allele) WBPaper00050480
- pst-1 (Adenosine 3'-phospho 5'-phosphosulfate transporter 1): (allele) WBPaper00036358
- sas-5 (Spindle assembly abnormal protein 5): (RNAi) WBPaper00024973
- unc-53 (Adapter protein unc-53;Calponin-homology (CH) domain-containing protein): (RNAi) WBPaper00045833
- unc-73 (CRAL-TRIO domain-containing protein;DH domain-containing protein;Rho guanine nucleotide exchange factor 26;Triple functional domain protein): (RNAi) WBPaper00045833
- ZC247.1 (63 kDa sperm flagellar membrane protein): (allele) WBPaper00005357
- ZC247.2 (DUF4704 domain-containing protein): (allele) WBPaper00005357
- ZC247.6 (ncRNA): (allele) WBPaper00005357
